GO term: growth plate cartilage chondrocyte differentiation
Species: Rattus norvegicus
Database: Gene Ontology annotations
Description: The process in which a chondroblast acquires specialized structural and/or functional features of a chondrocyte that will contribute to the growth of a bone. A chondrocyte is a polymorphic cell that forms cartilage.
Identifier: GO:0003418
Parent terms: is a chondrocyte differentiation involved in endochondral bone morphogenesis; part of growth plate cartilage development
Child terms with annotated genes: growth plate cartilage chondrocyte morphogenesis (1); growth plate cartilage chondrocyte development (9)
Aspect: biological process
Evidence codes: IEA electronic annotation; ISO sequence orthology; ISS sequence or structural similarity

Genes annotated directly (2):
- Atf2 (activating transcription factor 2): involved in, ISO
- Nppc (natriuretic peptide C): involved in, ISS; IEA; ISO

Further genes annotated to more specific terms (10):
- Col27a1 (collagen type XXVII alpha 1 chain)
- Cst5 (cystatin D)
- Ctdspl2 (CTD small phosphatase like 2)
- Ext1 (exostosin glycosyltransferase 1)
- Matn1 (matrilin 1)
- Poc1a (POC1 centriolar protein A)
- Rarg (retinoic acid receptor, gamma)
- Sox9 (SRY-box transcription factor 9)
- Tgfbr2 (transforming growth factor, beta receptor 2)
- Tsku (tsukushi, small leucine rich proteoglycan)
